# negative regulation of protein import into nucleus

Organism: Candida parapsilosis CDC317
Source: Gene Ontology annotations
Aspect: biological process
Evidence codes: IEA electronic annotation

Any process that stops, prevents, or reduces the frequency, rate or extent of the movement of proteins from the cytoplasm into the nucleus.

Genes annotated directly (1):
- SHA3 (putative serine/threonine protein kinase): acts upstream of or within, IEA

Identifier: GO:0042308
Synonyms: down regulation of protein import into nucleus; down-regulation of protein import into nucleus; downregulation of protein import into nucleus; negative regulation of protein import into cell nucleus; negative regulation of protein transport from cytoplasm to nucleus; negative regulation of protein-nucleus import
Parent terms: is a regulation of protein import into nucleus; is a negative regulation of nucleocytoplasmic transport; is a negative regulation of intracellular protein transport; is a negative regulation of protein localization to nucleus
Regulates: negatively regulates protein import into nucleus
